# GPI anchor phospholipase D activity

Organism: Xenopus tropicalis
Source: Gene Ontology annotations
Aspect: molecular function
Evidence codes: IBA biological aspect of ancestor; IEA electronic annotation

Catalysis of the reaction: glycoprotein phosphatidylinositol + H2O = phosphatidate + glycoprotein inositol, by cleavage of the second phosphodiester bond between the phosphate and phospholipid.

Genes annotated directly (1):
- gpld1 (glycosylphosphatidylinositol specific phospholipase D1): enables, IEA; IBA

Identifier: GO:0004621
Synonyms: glycoprotein-phosphatidylinositol phosphatidohydrolase activity; glycosylphosphatidyl inositol-anchor protein phospholipase D activity; GPI-PLD activity
Parent terms: is a D-type glycerophospholipase activity
